Organism: Homo sapiens
Source: KEA3, PTMsigDB library
Content: substrates from PTMsigDB

Substrates (5):
- BRSK1 (BR serine/threonine kinase 1)
- CAMK1 (calcium/calmodulin dependent protein kinase I)
- CAMK1D (calcium/calmodulin dependent protein kinase ID)
- CAMK4 (calcium/calmodulin dependent protein kinase IV)
- PRKAA1 (protein kinase AMP-activated catalytic subunit alpha 1)

Kinase: CAMKK1 (calcium/calmodulin dependent protein kinase kinase 1)
